# Asph

Organism: Mus musculus
Source: miEAA, miRTarBase mature

microRNAs (3):
mmu-miR-129-5p, mmu-miR-883b-5p, mmu-miR-124-3p
